# ZNF366 (zinc finger protein 366)

Organism: Homo sapiens
Source: TransmiR v3, ChIP-seq

Level 1: binding at a predicted promoter (182):
hsa-mir-6878, hsa-mir-652, hsa-mir-4683, hsa-mir-3132, hsa-mir-122, hsa-mir-3141, hsa-mir-605, hsa-mir-9902-2, hsa-mir-1302-2, hsa-mir-616, hsa-mir-4796, hsa-mir-146b, hsa-mir-12136, hsa-mir-548s, hsa-let-7d, hsa-mir-29b-2, hsa-mir-9903, hsa-mir-22, hsa-mir-6859-2, hsa-mir-548c, hsa-mir-9902-1, hsa-mir-6775, hsa-mir-6077, hsa-mir-339, hsa-mir-1302-3,
hsa-mir-4638, hsa-mir-200b, hsa-mir-7109, hsa-mir-203b, hsa-mir-365a, hsa-mir-8061, hsa-mir-4682, hsa-mir-3180-2, hsa-mir-3680-2, hsa-mir-3926-1, hsa-mir-6724-1, hsa-mir-653, hsa-mir-3154, hsa-mir-4474, hsa-mir-619, hsa-mir-1343, hsa-mir-6738, hsa-mir-3648-1, hsa-mir-3163, hsa-let-7a-1, hsa-mir-10401, hsa-mir-3194, hsa-mir-6770-1, hsa-mir-148b, hsa-mir-8087,
hsa-mir-3188, hsa-mir-4698, hsa-let-7f-1, hsa-mir-4752, hsa-mir-3159, hsa-mir-4648, hsa-mir-629, hsa-mir-568, hsa-mir-7847, hsa-mir-1278, hsa-mir-596, hsa-mir-6736, hsa-mir-3202-1, hsa-mir-499a, hsa-mir-29c, hsa-mir-4690, hsa-mir-10522, hsa-mir-4671, hsa-mir-3940, hsa-mir-6729, hsa-mir-4289, hsa-mir-4439, hsa-mir-4530, hsa-mir-153-2, hsa-mir-4473,
hsa-mir-609, hsa-mir-489, hsa-mir-6084, hsa-mir-4312, hsa-mir-8057, hsa-mir-3139, hsa-mir-3678, hsa-mir-4274, hsa-mir-193b, hsa-mir-1537, hsa-mir-200a, hsa-mir-670, hsa-mir-4521, hsa-mir-3177, hsa-mir-6749, hsa-mir-101-1, hsa-mir-3649, hsa-mir-1255b-2, hsa-mir-6511b-1, hsa-mir-3675, hsa-mir-6511a-1, hsa-mir-3671, hsa-mir-3677, hsa-mir-3123, hsa-mir-12118,
hsa-mir-429, hsa-mir-6823, hsa-mir-3180-5, hsa-mir-8075, hsa-mir-623, hsa-mir-6511a-2, hsa-mir-8063, hsa-mir-4755, hsa-mir-4640, hsa-mir-4451, hsa-mir-4323, hsa-mir-10399, hsa-mir-7706, hsa-mir-4291, hsa-mir-548al, hsa-mir-6796, hsa-mir-5787, hsa-mir-504, hsa-mir-5707, hsa-mir-4298, hsa-mir-6759, hsa-mir-577, hsa-mir-7152, hsa-mir-5087, hsa-mir-6740,
hsa-mir-940, hsa-mir-3614, hsa-mir-3180-1, hsa-mir-6805, hsa-mir-4746, hsa-mir-107, hsa-mir-4774, hsa-mir-1225, hsa-mir-5584, hsa-mir-4280, hsa-mir-129-2, hsa-mir-10397, hsa-mir-6750, hsa-mir-6770-2, hsa-mir-8085, hsa-mir-3173, hsa-mir-11399, hsa-mir-3150b, hsa-mir-6508, hsa-let-7i, hsa-mir-615, hsa-mir-5582, hsa-mir-548e, hsa-mir-3183, hsa-mir-6843,
hsa-mir-3945, hsa-mir-595, hsa-mir-6724-4, hsa-mir-10393, hsa-mir-548f-1, hsa-mir-9898, hsa-mir-3922, hsa-mir-606, hsa-mir-624, hsa-mir-4652, hsa-mir-3978, hsa-mir-6515, hsa-mir-6724-2, hsa-mir-1296, hsa-mir-642a, hsa-mir-4798, hsa-mir-320b-1, hsa-mir-5704, hsa-mir-6132, hsa-mir-9-1, hsa-mir-548a-2, hsa-mir-6724-3, hsa-mir-1302-10, hsa-mir-6073, hsa-mir-10396b,
hsa-mir-6829, hsa-mir-4513, hsa-mir-6880, hsa-mir-199b, hsa-mir-1293, hsa-mir-6758, hsa-mir-3185

Level 2: binding at a promoter supported by high-throughput data (123):
- hsa-let-7e
- hsa-mir-103a-2
- hsa-mir-10b
- hsa-mir-1178
- hsa-mir-1205
- hsa-mir-1254-1
- hsa-mir-125a
- hsa-mir-1273d
- hsa-mir-1290
- hsa-mir-1302-11
- hsa-mir-1303
- hsa-mir-1304
- hsa-mir-1322
- hsa-mir-1469
- hsa-mir-181a-2
- hsa-mir-181b-2
- hsa-mir-194-1
- hsa-mir-196a-1
- hsa-mir-21
- hsa-mir-2110
- hsa-mir-215
- hsa-mir-28
- hsa-mir-301a
- hsa-mir-3064
- hsa-mir-30c-1
- hsa-mir-30e
- hsa-mir-3126
- hsa-mir-3140
- hsa-mir-3151
- hsa-mir-3157
- hsa-mir-3162
- hsa-mir-3164
- hsa-mir-3174
- hsa-mir-3175
- hsa-mir-320b-2
- hsa-mir-3611
- hsa-mir-3620
- hsa-mir-3651
- hsa-mir-3652
- hsa-mir-3657
- hsa-mir-3690-1
- hsa-mir-3912
- hsa-mir-3916
- hsa-mir-3941
- hsa-mir-3944
- hsa-mir-4258
- hsa-mir-4296
- hsa-mir-4329
- hsa-mir-4420
- hsa-mir-4422
- hsa-mir-4435-1
- hsa-mir-4435-2
- hsa-mir-4444-1
- hsa-mir-4453
- hsa-mir-4458
- hsa-mir-4480
- hsa-mir-4518
- hsa-mir-454
- hsa-mir-4641
- hsa-mir-4676
- hsa-mir-4680
- hsa-mir-4685
- hsa-mir-4687
- hsa-mir-4695
- hsa-mir-4707
- hsa-mir-4720
- hsa-mir-4733
- hsa-mir-4751
- hsa-mir-4753
- hsa-mir-4769
- hsa-mir-4782
- hsa-mir-4794
- hsa-mir-4799
- hsa-mir-4803
- hsa-mir-5009
- hsa-mir-5047
- hsa-mir-5089
- hsa-mir-5094
- hsa-mir-548ac
- hsa-mir-548aw
- hsa-mir-548d-1
- hsa-mir-548k
- hsa-mir-548o-2
- hsa-mir-5581
- hsa-mir-5585
- hsa-mir-583
- hsa-mir-597
- hsa-mir-611
- hsa-mir-6125
- hsa-mir-620
- hsa-mir-632
- hsa-mir-6505
- hsa-mir-6719
- hsa-mir-6721
- hsa-mir-6730
- hsa-mir-6739
- hsa-mir-6741
- hsa-mir-6743
- hsa-mir-6751
- hsa-mir-6752
- hsa-mir-6755
- hsa-mir-6766
- hsa-mir-6779
- hsa-mir-6797
- hsa-mir-6798
- hsa-mir-6799
- hsa-mir-6801
- hsa-mir-6832
- hsa-mir-6833
- hsa-mir-6836
- hsa-mir-6841
- hsa-mir-6851
- hsa-mir-6859-1
- hsa-mir-6859-3
- hsa-mir-6866
- hsa-mir-6879
- hsa-mir-7106
- hsa-mir-761
- hsa-mir-765
- hsa-mir-7705
- hsa-mir-933
- hsa-mir-942
- hsa-mir-99b
